absent temporomandibular joint disk
Mus musculus, Mouse Genome Informatics, Mammalian Phenotype annotations of single-gene genotypes

missing the oval, biconcave, avascular fibrocartilaginous structure located between the condyle of the mandible and the mandibular (glenoid) fossa of the temporal bone; the disk provides the gliding surface for the mandibular condyle, resulting in smooth joint movement; it splits the temporomandibular joint into two synovial joint cavities, each lined by a synovial membrane, and separates translational and rotational motion

Identifier: MP:0030331
Synonyms: absent articular disc of temporomandibular joint; absent articular disk of temporomandibular joint; absent temporomandibular articular disc; absent temporomandibular articular disk; absent temporomandibular joint disc; absent temporomandibular joint meniscus
Parent terms: is a abnormal temporomandibular joint disk morphology

Genes whose perturbation gives this phenotype (1):
- Gli2 (GLI-Kruppel family member GLI2): Gli2<tm1Alj>/Gli2<tm1Alj> PMID:19815519
